Organism: Homo sapiens
Source: Enrichr library Rummagene kinases
Set type: gene sets mined from supplementary tables of open-access papers
Resource: https://rummagene.com/

Genes (11):
WAC, EGFR, AREG, CHD6, ERBB4, NFE2L2, KEAP1, OSMR, ELF3, LRIG1, ERBB2

Gene list: PMC4444046-NIHMS644198-supplement-2.xlsx-ERBB-KEAP1-gene2 EGFR
Study: PMC4444046
